microRNA set: LANCL2
Species: Homo sapiens
Database: miEAA, miRTarBase mature

microRNAs (1):
hsa-miR-218-5p
